Compounds and their targets, DrugCentral
Organism: Mus musculus
Each line gives the genes, then the name.

Oprm1 (pKi 9.37; gpcr); Oprd1 (pKi 7.29; gpcr); Oprk1 (pKi 9.75; gpcr) -> nalfurafine
Oprm1 (pKi 9.52; gpcr); Oprk1 (pKi 8; gpcr); Sigmar1 (pKi 8.72; membrane receptor) -> levorphanol
Oprm1 (pKi 9.58; gpcr); Oprd1 (pKi 7.91; gpcr); Oprk1 (pKi 8.84; gpcr) -> naltrexone
Pik3cg (pIC50 6.24; kinase) -> ciclosporin
Plau (pKi 5.64; enzyme) -> amiloride
Ppara (pEC50 7.38; transcription factor) -> clofibric acid
Ppara (pIC50 5.94; transcription factor); Pparg (pIC50 6.15; transcription factor) -> pioglitazone
Ppara (pIC50 7.1; transcription factor); Pparg (pEC50 7.52; transcription factor) -> rosiglitazone
Ptgdr2 (antagonist; pKi 7.3; gpcr) -> ramatroban
Ptgds (pIC50 4.89; enzyme) -> naproxen
Ptgds (pIC50 6.64; enzyme) -> ketorolac
Ptgds (pIC50 6.7; enzyme) -> clometacin
Ptger1 (agonist; pKi 7.7; gpcr); Ptger3 (agonist; pKi 9.2; gpcr) -> sulprostone
Ptger2 (agonist; pKi 5.9; gpcr); Ptger3 (agonist; pKi 6.77; gpcr); Ptgir (agonist; pKi 8; gpcr) -> cicaprost
Ptgir (agonist; pKi 7.8; gpcr) -> beraprost
Ptgs1 (pIC50 8.52; enzyme) -> polmacoxib
Ptgs2 (pIC50 5.26; enzyme) -> ibufenac
Ptgs2 (pIC50 6.3; enzyme) -> flurbiprofen
Ptgs2 (pIC50 6.7; enzyme) -> meclofenamic acid
Ptgs2 (pIC50 6.82; enzyme) -> meloxicam
Ptgs2 (pIC50 7.4; enzyme) -> lumiracoxib
Ptgs2 (pIC50 7.66; enzyme) -> diclofenac
Ptgs2 (pIC50 7.75; enzyme); Ptgs1 (pIC50 6.94; enzyme) -> imrecoxib
Ptgs2 (pIC50 7.92; enzyme) -> rofecoxib
Ptgs2 (pIC50 9.29; enzyme); Ptgs1 (pIC50 9.15; enzyme); Ca15 (pKi 7.35; enzyme) -> celecoxib
Ren1 (pIC50 8.35; enzyme) -> aliskiren
Rnpep (pIC50 5.22; enzyme); Anpep (pKi 5.52; enzyme) -> ubenimex
Rorc (pIC50 5.7; nuclear hormone receptor) -> digoxin
Rxrb (pKd 7.68; transcription factor); Rxrg (pKd 7.54; transcription factor); Rxra (pEC50 7.4; transcription factor) -> bexarotene
Scn9a (pIC50 4.96; ion channel); Scn1a (pIC50 4.68; ion channel) -> mexiletine
Shh (pIC50 8.26; enzyme) -> sonidegib
Shh (pIC50 8.52; enzyme); Smo (pIC50 8.3; gpcr) -> vismodegib
Slc18a2 (pIC50 8.75; transporter) -> reserpine
Slc22a1 (pKi 5.44; transporter); Slc47a1 (pKi 6.84; unclassified); Slc47a2 (inhibitor; pKi 6.3; unclassified) -> pyrimethamine
Slc22a20 (pKi 4.24; transporter) -> estrone sulphate
Slc22a20 (pKi 4.86; transporter) -> benzoic acid
Slc22a6 (pKi 5.03; transporter) -> aminohippuric acid
Slc22a6 (pKi 5.2; transporter); Slc22a20 (pKi 5.08; transporter) -> probenecid
Slc22a6 (pKi 5.53; transporter); Slc22a20 (pKi 4; transporter) -> fluorescein
Slc22a6 (pKi 6.39; transporter) -> adipic acid
